# TG(20:3(5Z,8Z,11Z)/22:6(4Z,7Z,10Z,13Z,16Z,19Z)/18:2(9Z,12Z))

Organism: Homo sapiens
Source: Harmonizome dataset HMDB Metabolites of Enzymes
Set type: metabolite
Association: protein-metabolite associations by manual literature curation
Measurement: association by literature curation

Genes (34):
- CPT1A (carnitine palmitoyltransferase 1A)
- PNPLA3 (patatin like domain 3, 1-acylglycerol-3-phosphate O-acyltransferase)
- CES1 (carboxylesterase 1)
- PNPLA4 (patatin like domain 4, phospholipase and triacylglycerol lipase)
- PLB1 (phospholipase B1)
- P4HB (prolyl 4-hydroxylase subunit beta)
- LIPC (lipase C, hepatic type)
- CPT1B (carnitine palmitoyltransferase 1B)
- MOGAT1 (monoacylglycerol O-acyltransferase 1)
- SLC27A1 (solute carrier family 27 member 1)
- APOA4 (apolipoprotein A4)
- CPT2 (carnitine palmitoyltransferase 2)
- APOC3 (apolipoprotein C3)
- PNLIPRP2 (pancreatic lipase related protein 2 (gene/pseudogene))
- CEL (carboxyl ester lipase)
- PNLIP (pancreatic lipase)
- LIPG (lipase G, endothelial type)
- MOGAT2 (monoacylglycerol O-acyltransferase 2)
- APOE (apolipoprotein E)
- APOA1 (apolipoprotein A1)
- LIPA (lipase A, lysosomal acid type)
- LIPF (lipase F, gastric type)
- MTTP (microsomal triglyceride transfer protein)
- LIPE (lipase E, hormone sensitive type)
- CD36 (CD36 molecule (CD36 blood group))
- APOB (apolipoprotein B)
- MGLL (monoglyceride lipase)
- APOA5 (apolipoprotein A5)
- LPL (lipoprotein lipase)
- PNLIPRP1 (pancreatic lipase related protein 1)
- MOGAT3 (monoacylglycerol O-acyltransferase 3)
- DGAT2 (diacylglycerol O-acyltransferase 2)
- DGAT1 (diacylglycerol O-acyltransferase 1)
- CETP (cholesteryl ester transfer protein)

Link: http://www.hmdb.ca/metabolites/HMDB51376
